Disease: Spinal muscular atrophy with lower extremity predominance
Species: Homo sapiens
Database: DisGeNET, all sources
UMLS: C4750288
Class: Disease or Syndrome

Score below 0.1, mostly text-mined (6):
DYNC1H1, BICD2, BDNF, EGF, SMN1, SMN2
